Autosomal dominant non-syndromic intellectual disability
Homo sapiens, Orphanet rare diseases and associated genes

Identifier: ORPHA:178469
Parent terms: is a Rare non-syndromic intellectual disability

Associated genes (42):
- ARF3 (ARF GTPase 3): disease-causing germline mutation(s), PMID:34346499
- ASH1L (ASH1 like histone lysine methyltransferase): disease-causing germline mutation(s), PMID:23033978 PMID:28394464
- BRSK2 (BR serine/threonine kinase 2): disease-causing germline mutation(s) (loss of function), PMID:30879638
- CACNA1I (calcium voltage-gated channel subunit alpha1 I): disease-causing germline mutation(s), PMID:33704440
- CACNG2 (calcium voltage-gated channel auxiliary subunit gamma 2): disease-causing germline mutation(s), PMID:21376300
- CAMK2A (calcium/calmodulin dependent protein kinase II alpha): disease-causing germline mutation(s), PMID:29100089
- CAMK2B (calcium/calmodulin dependent protein kinase II beta): disease-causing germline mutation(s), PMID:29100089
- CDH15 (cadherin 15): disease-causing germline mutation(s), PMID:19012874
- CIC (capicua transcriptional repressor): disease-causing germline mutation(s) (loss of function), PMID:28288114
- CLTC (clathrin heavy chain): disease-causing germline mutation(s), PMID:29100083
- CSNK2B (casein kinase 2 beta): disease-causing germline mutation(s) (loss of function), PMID:28585349
- CTNND2 (catenin delta 2): disease-causing germline mutation(s), PMID:33718894
- CUX1 (cut like homeobox 1): disease-causing germline mutation(s), PMID:30014507
- DLL1 (delta like canonical Notch ligand 1): disease-causing germline mutation(s), PMID:31353024
- DOCK8 (dedicator of cytokinesis 8): disease-causing germline mutation(s), PMID:18060736
- DPYSL2 (dihydropyrimidinase like 2): disease-causing germline mutation(s), PMID:35861646
- DYNC1H1 (dynein cytoplasmic 1 heavy chain 1): disease-causing germline mutation(s), PMID:22368300
- EPB41L1 (erythrocyte membrane protein band 4.1 like 1): disease-causing germline mutation(s), PMID:21376300
- ERBB4 (erb-b2 receptor tyrosine kinase 4): disease-causing germline mutation(s), PMID:33603162
- GABBR1 (gamma-aminobutyric acid type B receptor subunit 1): disease-causing germline mutation(s), PMID:36103875
- GRIA1 (glutamate ionotropic receptor AMPA type subunit 1): disease-causing germline mutation(s), PMID:28628100
- GRIN1 (glutamate ionotropic receptor NMDA type subunit 1): disease-causing germline mutation(s), PMID:21376300
- HIVEP2 (HIVEP zinc finger 2): disease-causing germline mutation(s) (loss of function), PMID:26153216 PMID:27003583
- ITSN1 (intersectin 1): disease-causing germline mutation(s), PMID:34707297
- KCNQ2 (potassium voltage-gated channel subfamily Q member 2): disease-causing germline mutation(s), PMID:33754465
- KCNQ5 (potassium voltage-gated channel subfamily Q member 5): disease-causing germline mutation(s), PMID:28669405
- KDM5B (lysine demethylase 5B): candidate gene tested, (not yet assessed) PMID:24307393
- KIRREL3 (kirre like nephrin family adhesion molecule 3): disease-causing germline mutation(s), PMID:19012874
- MBD5 (methyl-CpG binding domain protein 5): disease-causing germline mutation(s), PMID:23422940
- NBEA (neurobeachin): disease-causing germline mutation(s), PMID:30269351
- PRICKLE2 (prickle planar cell polarity protein 2): disease-causing germline mutation(s), PMID:34092786
- RAB11A (RAB11A, member RAS oncogene family): disease-causing germline mutation(s), PMID:29100083
- SCN2A (sodium voltage-gated channel alpha subunit 2): disease-causing germline mutation(s), PMID:31904126 PMID:38651838
- SCN8A (sodium voltage-gated channel alpha subunit 8): disease-causing germline mutation(s), PMID:16236810
- SEMA6B (semaphorin 6B): disease-causing germline mutation(s), PMID:35604360
- SET (SET nuclear proto-oncogene): disease-causing germline mutation(s), PMID:29688601
- SETD1B (SET domain containing 1B, histone lysine methyltransferase): disease-causing germline mutation(s), PMID:32546566
- SLC6A1 (solute carrier family 6 member 1): disease-causing germline mutation(s), PMID:34006619
- TAOK1 (TAO kinase 1): disease-causing germline mutation(s) (loss of function), PMID:31230721
- TCF4 (transcription factor 4): disease-causing germline mutation(s), PMID:22670824
- TRPM3 (transient receptor potential cation channel subfamily M member 3): disease-causing germline mutation(s), PMID:31278393
- YWHAZ (tyrosine 3-monooxygenase/tryptophan 5-monooxygenase activation protein zeta): disease-causing germline mutation(s), PMID:36001342
